transcription initiation at RNA polymerase III promoter
Candida parapsilosis CDC317, Gene Ontology annotations

A transcription initiation process that takes place at a RNA polymerase III gene promoter. Transfer RNAs (tRNA) genes, as well as some other non-coding RNAs, are transcribed by RNA polymerase III.

Identifier: GO:0006384
Synonyms: transcription initiation from Pol III promoter; transcription initiation from RNA polymerase III promoter
Parent terms: is a DNA-templated transcription initiation; part of transcription by RNA polymerase III
Aspect: biological process
Evidence codes: IEA electronic annotation

Genes annotated directly: acts upstream of or within, IEA (6):
- BRF1 (transcription factor TFIIIB subunit)
- CPAR2_400480 (transcription factor TFIIIC subunit)
- CPAR2_401940 (transcription factor TFIIIC subunit)
- CPAR2_803330 (transcription factor TFIIIC subunit)
- PZF1 (Pzf1p)
- TFC4 (transcription factor TFIIIC subunit)
